microRNA: gga-miR-6681-5p
Species: Gallus gallus
Database: miRDB v6.0
Method: targets predicted by MirTarget, scored from 50 to 100; a score above 80 is most likely real

Predicted targets, score 80 to 90 (27):
ADGRF5, CPS1, MAP3K9, NSUN3, CYP2U1, KBTBD13, PCMT1L, GLCCI1, GALNTL6, LOC107049447, SMARCC1, EDEM2, SDR42E1, LIN52, RASA1, CERT1, LSM14A, LDB2, ELOVL1, FHL2, CYP2AB5, GAL, CBR4, ANKRD29, APPL1,
RNF32, JAZF1

Predicted targets, score 90 to 100 (4):
LCOR, ANKRD61, UNC5B, LNPEP

Transcript models since retired from RefSeq, score 80 or more (24):
- NM_001012598
- XM_004938514
- XM_015277926
- XM_015277927
- XM_015284730
- XM_015285166
- XM_015285167
- XM_015285733
- XM_015287945
- XM_015290834
- XM_015290835
- XM_015290836
- XM_015290981
- XM_015290983
- XM_015293473
- XM_015293476
- XM_015293482
- XM_015296350
- XM_015296351
- XM_015296671
- XM_414167
- XM_416924
- XM_426077
- XM_426708
